pancreatic adenocarcinoma
Rattus norvegicus, Rat Genome Database disease ontology annotations

A pancreatic carcinoma that derives from epithelial cells of glandular origin.

Identifier: DOID:4074
Synonyms: adenocarcinoma of the pancreas; pancreas adenocarcinoma
Parent terms: is a adenocarcinoma; is a pancreatic carcinoma
Child terms with annotated genes: pancreatic ductal adenocarcinoma (35); pancreatic acinar cell adenocarcinoma (2)
Evidence codes: ISO sequence orthology

Genes annotated directly (48):
- Abcg8 (ATP binding cassette subfamily G member 8): ISO from ClinVar PMID:29066094
- Adgrb1 (adhesion G protein-coupled receptor B1): ISO PMID:11875720
- Akt3 (AKT serine/threonine kinase 3): severity, ISO PMID:27919956
- Ap5z1 (adaptor related protein complex 5 subunit zeta 1): ISO from ClinVar PMID:25741868
- Aptx (aprataxin): ISO from ClinVar PMID:28492532
- Bbs9 (Bardet-Biedl syndrome 9): ISO from ClinVar PMID:16199547
- Birc2 (baculoviral IAP repeat-containing 2): exacerbates, ISO PMID:31964418
- Birc3 (baculoviral IAP repeat-containing 3): disease progression, ISO PMID:31964418
- Birc5 (baculoviral IAP repeat-containing 5): exacerbates, ISO PMID:31964418
- Birc7 (baculoviral IAP repeat-containing 7): exacerbates, ISO PMID:31964418
- Card14 (caspase recruitment domain family, member 14): ISO from ClinVar PMID:25741868
- Ccnd1 (cyclin D1): severity, ISO PMID:25053516
- Cdk4 (cyclin-dependent kinase 4): treatment, ISO PMID:22509328
- Cdk6 (cyclin-dependent kinase 6): treatment, ISO PMID:25050737
- Cdkn2a (cyclin-dependent kinase inhibitor 2A): ISO from ClinVar PMID:12454511; ISO PMID:16397522
- Col4a1 (collagen type IV alpha 1 chain): ISO from ClinVar PMID:25741868
- Cp (ceruloplasmin): ISO from ClinVar PMID:25741868
- Cps1 (carbamoyl-phosphate synthase 1): ISO from ClinVar PMID:22173106
- Cxcr4 (C-X-C motif chemokine receptor 4): ISO PMID:21448932
- Dars2 (aspartyl-tRNA synthetase 2 (mitochondrial)): ISO from ClinVar PMID:25741868
- E2f1 (E2F transcription factor 1): treatment, ISO PMID:28797284
- Gstt1 (glutathione S-transferase theta 1): ISO PMID:11854392
- Hrg (histidine-rich glycoprotein): disease progression, ISO PMID:21713765
- Jak1 (Janus kinase 1): treatment, ISO PMID:29328487
- Map2k1 (mitogen activated protein kinase kinase 1): severity, ISO PMID:19513748 | treatment, ISO PMID:28849200
- Mapk1 (mitogen activated protein kinase 1): severity, ISO PMID:27919956
- Mapk10 (mitogen activated protein kinase 10): severity, ISO
- Mapk8 (mitogen-activated protein kinase 8): ISO from ClinVar | exacerbates, ISO PMID:24395444
- Mapk9 (mitogen-activated protein kinase 9): ISO PMID:22517435
- Mgat1 (alpha-1,3-mannosyl-glycoprotein 2-beta-N-acetylglucosaminyltransferase): ISO from ClinVar PMID:25741868
- Mks1 (MKS transition zone complex subunit 1): ISO from ClinVar PMID:28492532
- Nfkb1 (nuclear factor kappa B subunit 1): ISO from ClinVar PMID:28492532 | severity, ISO PMID:27919956
- Palld (palladin, cytoskeletal associated protein): ISO from ClinVar PMID:17576681
- Plat (plasminogen activator, tissue type): ISO PMID:16733850
- Pot1 (protection of telomeres 1): ISO from ClinVar PMID:28492532
- Rac1 (Rac family small GTPase 1): treatment, ISO PMID:21037555
- Raf1 (Raf-1 proto-oncogene, serine/threonine kinase): treatment, ISO PMID:15014358
- Ralb (RAS like proto-oncogene B): treatment, ISO PMID:17174914
- Ralbp1 (ralA binding protein 1): treatment, ISO PMID:22509328
- Sdhb (succinate dehydrogenase complex iron sulfur subunit B): ISO from ClinVar PMID:16317055
- Serpina7 (serpin family A member 7): ISO from ClinVar PMID:25741868
- Slc19a2 (solute carrier family 19 member 2): ISO from ClinVar PMID:25741868
- Smad7 (SMAD family member 7): severity, ISO PMID:10498890
- Stat1 (signal transducer and activator of transcription 1): ISO from ClinVar | ameliorates, ISO PMID:24658320
- Tp53 (tumor protein p53): ISO from ClinVar PMID:11793474
- Vegfc (vascular endothelial growth factor C): exacerbates, ISO PMID:22082308
- Vwf (von Willebrand factor): ISO from ClinVar PMID:11057846
- Wac (WW domain containing adaptor with coiled-coil): ISO from ClinVar PMID:25741868

Genes annotated directly: ISO from ClinVar (894):
Tead4, Nell2, Srrt, Aldh16a1, Neurl3, Gfap, Ppef1, Irak4, Dsp, Hadhb, Clec16a, Rab3gap1, Cirbp, Tmem67, Itch, Cib1, Tpm1, Arhgap12, Itpk1, Ccdc112, Zbtb35, Trpv4, Fyco1, Slc25a12, Ubr5,
Ddx50, Nckap5, Fam120b, Atp5f1a, Ints2, Fam135a, Ptch2, Naa35, Ptprg, Meak7, Lrrk2, Clmp, Chrng, Pibf1, Myo1e, Ythdc1, Baiap3, Prr11, Adgrf1, Ndufa10, Pik3ca, Ints8, Ppm1g, Dok5, Akap8l,
Npat, Otud7a, Gtf3c1, Laptm4b, Slc9a6, Megf8, Fhod3, Cd96, Cecr2, Itpr1, Rab3gap2, Cep41, Numb, Pmel, Nectin2, Fastkd1, Sema4b, Adamts12, Pigg, Dhx8, Itgb2, Prex1, Sh3rf1, Fndc3a, Pnpla6,
Tlk1, Rnft1, Tbc1d9, Mga, Cntln, Fam13b, Hsd17b12, Brpf3, Plod1, Dpy19l1, Stam, Arih2, Vps11, Fubp3, Dcp2, Eif2b5, Ntn4, Clcn2, Wdr43, Reck, Capns1, Rbmx2, Nras, Rc3h2, Msi2,
Smarcd1, Zcchc14, Snx6, Zmat3, Ik, Ca9, Itga2b, Slc1a1, Oat, Wwc1, Usp9x, Pgap3, Epas1, Sf1, Mterf3, Gpatch1, Ddr1, Ca13, Thg1l, Plxdc1, Cdk5rap3, Hspa13, Pex7, Akt2, Mpp2,
Cyld, Zcrb1, Tpp2, Afap1l2, Klhl28, Otx1, Nsd3, Lrp8, Uevld, Emc2, Mtmr3, Slc7a2, Lamb1, Slc6a6, Ints1, Nav3, Setdb1, Slc25a13, Atp13a3, Mast2, Dlg1, Pip5k1c, Garre1, Prox1, Msl1,
Alas2, Casp2, Vps13d, Rgs12, Heg1, Lypla2, Top2a, Dgka, Rcbtb1, Arhgef12, Mbtps1, Glp2r, Mybbp1a, Ddx52, Carmil1, Myo5c, Adgra3, Map3k12, Tmtc3, Atp10d, Lipk, Prss16, Cct8, Lama2, Pcdh9,
Nadsyn1, Zfp326, Cplane1, Srp68, Kdm2b, Samm50, Slc6a11, Agl, Tube1, Rragd, Pitpna, Trim24, Tmco1, Kalrn, Tm9sf2, Pitrm1, Mrpl48, Ints5, Cacna1i, Fam3a, Acsm1, Alox15b, Eef1a2, Cnbp, Tet1,
Pcnx4, P3h4, Rbm41, Fam91a1, Ccdc66, Atp5mc3, Eif4g1, Pip5k1b, Bsg, Tnik, Bltp3a, Zfat, Nrp2, Ubash3a, Esyt3, Rnf43, Fbxl2, Lats1, Phf20, Kbtbd3, Syne2, Pik3c2b, Rbm25, Exosc2, Ksr1,
Wdr77, Ndufaf3, Sugt1, Orc5, Aldh3a2, Dgkq, Coq8a, Kiz, Ncoa2, Phkb, Arid1a, Rhbdd1, Soat1, Cct3, Ets1, Trip6, Pla2g15, Tcf4, Vars1, Bcr, Mtch2, Rexo1, Asap1, Vps13a, Pctp,
Edil3, Zfp366, Cln5, Ift46, Slc9a5, Pde4dip, Syne1, Ddost, Dnajc10, Atp9b, C2h5orf22, Dnah17, Col16a1, Tfip11, Arhgef10, Dennd1a, Pik3r1, Marchf5, Ankle2, Mettl14, Pgm2l1, Acot8, Chaf1b, Bckdhb, Kdm4c,
Cpt1c, Myo18a, Prdx3, Ranbp9, Pim3, Nipal2, Mcm6, Hectd1, Adam8, Col5a1, Me2, Awat1, Wdr48, Cnot2, Rnaset2, Usp4, Cct7, Ist1, Gad1, Anapc5, Abcc3, Shmt2, Tnfrsf10b, Kansl1l, Jtb,
Mlst8, Flii, Fermt1, Rtn4, Tnpo1, Pcolce2, Mtus1, Fn1, Dhx40, Ndc1, Svep1, Man1a2, Eif3i, Fat1, Pld2, Mtor, Cd7, Dync2h1, Sap130, Csde1, Mcoln2, Arrdc1, Tbc1d23, Arhgef18, Slc34a2,
Ankrd28, Tent2, Calr, Tslig2, Gda, Ap3s1, Lrig3, Lrrk1, Kif11, Neil3, Eif2ak2, Usp48, Timeless, Sft2d2, Gbp2, Cdc73, Itgb1, Paip1, Myo6, Ccdc126, Snrpe, Ppp4c, Slc45a4, Cgn, Irf1,
Trpc4ap, Tmem39a, Bbs10, Trmt2a, Plxna3, Ndufv1, Prx, Arid4b, Cd2ap, Brip1, Parp12, Hk2, Memo1, Scfd1, Ankrd52, Rrp1, Atp2c1, Kmt2e, Ssrp1, Gab1, Erc1, Dnd1, Pdia6, Ptk2, Lama1,
Slc44a4, Odf2, Arhgap21, Rragb, Apbb2, Kif5b, Stx4, Maml2, Atp6v1c2, Ubxn4, Obscn, Cd59b, Ska3, Dnajc9, Ahi1, Rnf111, Pip4k2c, Atad2, Ccar1, Ufc1, Rbm15, Birc6, Il6st, Rabggtb, Bmal1,
Naga, Casp7, Med12, Anxa1, Veph1, Trip12, Hmgcr, Serpinb2, Abcf1, Mphosph6, Dpy19l2, Poglut2, Nfam1, Dnajc21, Mgrn1, Gipc2, Cthrc1, Anxa2, Vps33b, Mylk4, Gxylt1, Asph, Vars2, Sfxn4, Uba2,
Acap2, Copa, Eri3, Myof, Atpsckmt, Gtf3c3, Mtdh, Sik1, Pear1, Pxdn, Dus1l, Osgin2, Tspan4, Gpc4, Fbxo7, Ccne1, Fgd5, Trim3, Neo1, Nfatc1, Ankdd1a, Gsta4, Polr1f, Galnt13, Oga,
Ush2a, Map3k19, Plxnc1, Cdipt, Msln, Grhl2, Nek7, Flt1, Depdc1, Abhd16a, Chd6, Topors, Nle1, Uba7, Synrg, Btbd9, Ruvbl1, Abcg2, Efna5, Crip1, Lmo7, L3hypdh, Ltbp2, Ubap2l, Ercc2,
Cep152, Amd1, Myef2, Sytl3, Glb1, Pde8a, Eny2, Ewsr1, Gys1, Mark4, Cabin1, Etnk2, Itgb4, Cyth2, Tbp, Haus6, Gbf1, Gcfc2, Rap1gap2, Csnk2a1, Tsg101, Lmbrd2, Cd55, Cdc42bpg, Cnksr3,
Pnpt1, Nfkbiz, Tpp1, Hydin, Hdip1, L3mbtl1, Irag2, Als2, Sec24c, Tbc1d5, Ezh1, Ankzf1, Trafd1, Tars1, Gstp1, Fcrl5, Ptprf, Gckr, Dgkd, Sntb2, Elk4, Ttpal, Dop1a, Tgfbr2, Dmxl1,
Nup160, Arhgap27, Htt, Chd4, Kif1b, Akr1e2, Clk2, Herc2, Faf1, Ktn1, Wapl, Nup43, C1qtnf7, Pcnx1, Esyt1, Mfhas1, Ostm1, Ache, C3ar1, Antxr1, Apoc1, Dync1h1, Erbin, Agap1, Prmt5,
Ift172, Sgk1, Prr12, Nckap5l, Hspg2, Map3k7, Kat2b, Prkd2, Vkorc1, Nudt14, Prdm10, Mcm7, Axl, Rasgrp1, Alpp, Dennd4a, Sp100, Ubash3b, Arap3, Zfp644, Timm22, Dync2i2, Dnajc13, Thoc2, Pls1,
Shoc1, Macf1, Atp11a, Hip1r, Cdan1, Iars1, Smg5, Fbln7, Zcchc7, Entpd2, Alpk2, Atp6v1g1, Pgls, Ints3, Slc12a2, Cpne8, Entpd4, Mapk15, Ern1, Tcaim, Dock8, Mfsd11, Rab7a, Chpf2, Klhdc4,
Slc39a14, Usp14, Tpm2, Tonsl, Ncor2, Nckipsd, Cdh24, Nckap1, Tkt, Trappc1, Amotl2, Mylk, Ebag9, Phka2, Ccng2, Mrs2, Ints10, Cdk14, Ifih1, Pfkm, Dhx15, Rabgap1l, Plscr4, Hao2, Zfc3h1,
Trappc14, Mvb12b, Fahd2a, Ccdc134, Trip11, Pdhx, Rps11, Acly, Trank1, Cnot1, Nhlrc3, Rnd1, Qtgal, Greb1, Sdad1, Phykpl, Dek, Psmd1, Gas2, Wipi2, Rnf213, Pdcd2l, Shbg, Dgkz, Klhl13,
Phlpp1, Bbs2, Prkn, Ncoa1, Lrp3, Dcst1, Tpra1, Smc5, Gripap1, Preb, Intu, Fblim1, Col5a3, Tial1, Nol6, Prkdc, Dtx3l, Tfec, Plekha7, Cd276, Abca3, Samhd1, Crtc2, Taok2, Igf1r,
Pcgf5, Tjp1, Slc24a3, Lpp, Yme1l1, Mmut, Tjap1, Ero1a, Fat4, Ino80, Acbd3, Frem2, Ate1, Rabgap1, Atp6v0a1, Dock4, Epb41l2, Slco2b1, Lyplal1, Prkab2, Golga1, Zfp770, Akap6, Cdc25b, Acadsb,
Exoc7, Hook2, Pcsk4, Npnt, Aldh18a1, Pwp1, Pros1, Ntmt1, Tpgs2, Plcb3, Ppp3ca, Myo9a, Heatr1, Nrdc, Csnk1g3, Spns1, Epg5, Sdcbp, Crim1, Abhd5, Ubfd1, Pomgnt1, Exoc3l1, Sting1, Carf,
Col5a2, Ablim1, Arpp19, Tmed10, Gins3, Slc12a4, Lrrc27, Yju2b, Cnnm4, Nde1, Ercc4, Il23r, Etv1, Slc25a25, Txlna, Inppl1, Tll2, Mrps23, Acat1, Dmxl2, Gps2, Rap1gap, Nsd1, Lmbr1, Slc22a3,
Hsph1, Hirip3, Twsg1, Nrbp1, Aldh4a1, Lacc1, Ube2d1, Usp53, Osbp, Ncor1, Dusp7, Spsb1, Cux1, Plxdc2, Pex1, Rad51ap1, Ncoa3, Rnf4, Ak3, Uxs1, Zfp446, Nsmce4a, Klf10, Ndel1, Chd9,
Syt13, Mki67, Cfap100, Arhgap17, Pecr, Traf3, Glt1d1, C16h19orf44, Morf4l1, Gsto1, Ift57, Trub1, Diaph2, Ice2, Rasef, Mdn1, Cd86, Socs6, Slc26a6, Abcc2, Prrc1, Fermt2, Blnk, Ppp4r3a, Itprid2,
Chd8, Etaa1, Wdsub1, Rmnd5a, Sin3a, Map9, Iqgap1, Dhfr, Mecr, Kcnc4, Spart, Rnf39, Anapc4, Khdc4, Kctd9, Cep192, Atf2, Ski, Cacna1d, Pten, Nbea, Iqcb1, Chek2, Focad, Oxr1,
Dnaja2, Dytn, Sdf4, Abi3, Sh3gl1, Usp12, Magi1, Pik3r5, Cd160, Cdc14a, Pigu, Kdm1b, Mfn1, Pard6a, Selenok, Mtx2, Mertk, Slc38a10, C8g, Cars2, Hdac6, Zfr, Ahcy, Ssr3, Ilf3,
Ndufb8, Map2k6, Stxbp4, Opa1, Nedd4, Amfr, Nos1, Tmem63b, Hnrnpab, Bclaf1, Ccdc12, Psmb5, Smc2, Abcb5, Ranbp2, Foxj3, Efhc1, Dchs2, Noc2l, Ptpn23, Tdg, Dcun1d4, Vps13c, Eif4g2, Abl2,
Psmd5, Crk, Scamp3, Atp11c, Tnfrsf11a, Il1rapl2, Cdhr2, Sec13, Usp40, Gpr137, Stpg2, Fbxo22, Jag1, Dcaf1, Creb3l4, Rbm19, Anks1a, Otud4, Pltp

Further genes annotated to more specific terms (30):
- Ikbkb (inhibitor of nuclear factor kappa B kinase subunit beta)
- Mir155 (microRNA 155)
- Hspa8 (heat shock protein family A (Hsp70) member 8)
- Fubp1 (far upstream element binding protein 1)
- Tgfb1 (transforming growth factor, beta 1)
- Akr7a2 (aldo-keto reductase family 7, member A2)
- Smad2 (SMAD family member 2)
- Apc (APC regulator of WNT signaling pathway)
- Tgfb3 (transforming growth factor, beta 3)
- Pgf (placental growth factor)
- S100a8 (S100 calcium binding protein A8)
- Pik3r2 (phosphoinositide-3-kinase regulatory subunit 2)
- Ptprm (protein tyrosine phosphatase, receptor type, M)
- Foxm1 (forkhead box M1)
- Ptprb (protein tyrosine phosphatase, receptor type, B)
- Braf (B-Raf proto-oncogene, serine/threonine kinase)
- Got1 (glutamic-oxaloacetic transaminase 1)
- Tgfb2 (transforming growth factor, beta 2)
- Agr2 (anterior gradient 2, protein disulphide isomerase family member)
- Src (SRC proto-oncogene, non-receptor tyrosine kinase)
- Kras (KRAS proto-oncogene, GTPase)
- Rala (RAS like proto-oncogene A)
- Vnn1 (vanin 1)
- Pld1 (phospholipase D1)
- Mir494 (microRNA 494)
- Tgfbr1 (transforming growth factor, beta receptor 1)
- Glipr2 (GLI pathogenesis-related 2)
- Vegfd (vascular endothelial growth factor D)
- Pik3cg (phosphatidylinositol-4,5-bisphosphate 3-kinase, catalytic subunit gamma)
- Brca1 (BRCA1, DNA repair associated)
